Organism: Homo sapiens
Source: Harmonizome dataset Phosphosite Textmining Biological Term Annotations
Set type: biological term
Association: protein-biological term associations by occurrence of biological term in abstracts of publications describing phosphosite on protein
Measurement: association by text-mining

Genes (98):
- LMNA (lamin A/C)
- OPRD1 (opioid receptor delta 1)
- PECAM1 (platelet and endothelial cell adhesion molecule 1)
- KCNH2 (potassium voltage-gated channel subfamily H member 2)
- CDK2 (cyclin dependent kinase 2)
- HOXB7 (homeobox B7)
- NDRG1 (N-myc downstream regulated 1)
- PXN (paxillin)
- TFRC (transferrin receptor)
- AKT1 (AKT serine/threonine kinase 1)
- CLCN1 (chloride voltage-gated channel 1)
- MAPK1 (mitogen-activated protein kinase 1)
- SIK1 (salt inducible kinase 1)
- GHR (growth hormone receptor)
- CACNA1C (calcium voltage-gated channel subunit alpha1 C)
- GRIN2B (glutamate ionotropic receptor NMDA type subunit 2B)
- STAT1 (signal transducer and activator of transcription 1)
- OPRM1 (opioid receptor mu 1)
- SIAH2 (siah E3 ubiquitin protein ligase 2)
- CDK7 (cyclin dependent kinase 7)
- MUSK (muscle associated receptor tyrosine kinase)
- KDR (kinase insert domain receptor)
- PRKCB (protein kinase C beta)
- RARA (retinoic acid receptor alpha)
- ECE1 (endothelin converting enzyme 1)
- TRPV1 (transient receptor potential cation channel subfamily V member 1)
- TUBA1C (tubulin alpha 1c)
- MAPK14 (mitogen-activated protein kinase 14)
- BCL2L11 (BCL2 like 11)
- VIM (vimentin)
- CSNK1E (casein kinase 1 epsilon)
- RAPGEF1 (Rap guanine nucleotide exchange factor 1)
- IRS1 (insulin receptor substrate 1)
- KCNJ12 (potassium inwardly rectifying channel subfamily J member 12)
- MAPKAPK2 (MAPK activated protein kinase 2)
- SPR (sepiapterin reductase)
- KCNJ1 (potassium inwardly rectifying channel subfamily J member 1)
- RB1 (RB transcriptional corepressor 1)
- GJA1 (gap junction protein alpha 1)
- BAD (BCL2 associated agonist of cell death)
- ITGB3BP (integrin subunit beta 3 binding protein)
- CHRNA4 (cholinergic receptor nicotinic alpha 4 subunit)
- GIT1 (GIT ArfGAP 1)
- ADRB2 (adrenoceptor beta 2)
- CSF3R (colony stimulating factor 3 receptor)
- ETS2 (ETS proto-oncogene 2, transcription factor)
- MAP2K3 (mitogen-activated protein kinase kinase 3)
- RAP1B (RAP1B, member of RAS oncogene family)
- ADRA2A (adrenoceptor alpha 2A)
- GP1BB (glycoprotein Ib platelet subunit beta)
- FLT1 (fms related receptor tyrosine kinase 1)
- DCLRE1C (DNA cross-link repair 1C)
- LIG1 (DNA ligase 1)
- RAD50 (RAD50 double strand break repair protein)
- AURKA (aurora kinase A)
- MAPK3 (mitogen-activated protein kinase 3)
- INSR (insulin receptor)
- CAMK2A (calcium/calmodulin dependent protein kinase II alpha)
- ALK (ALK receptor tyrosine kinase)
- GNAZ (G protein subunit alpha z)
- CCDC80 (coiled-coil domain containing 80)
- SORBS3 (sorbin and SH3 domain containing 3)
- BCLAF1 (BCL2 associated transcription factor 1)
- PRKAR2A (protein kinase cAMP-dependent type II regulatory subunit alpha)
- ADCY6 (adenylate cyclase 6)
- TCEAL1 (transcription elongation factor A like 1)
- BMF (Bcl2 modifying factor)
- RASA1 (RAS p21 protein activator 1)
- CDKN1B (cyclin dependent kinase inhibitor 1B)
- GLI2 (GLI family zinc finger 2)
- PRMT3 (protein arginine methyltransferase 3)
- CFTR (CF transmembrane conductance regulator)
- FGF10 (fibroblast growth factor 10)
- MAP2K6 (mitogen-activated protein kinase kinase 6)
- SHC1 (SHC adaptor protein 1)
- NFKBIA (NFKB inhibitor alpha)
- GRIN1 (glutamate ionotropic receptor NMDA type subunit 1)
- FCGR2B (Fc gamma receptor IIb)
- CSF2RB (colony stimulating factor 2 receptor subunit beta)
- CDK5R1 (cyclin dependent kinase 5 regulatory subunit 1)
- FGFR3 (fibroblast growth factor receptor 3)
- CTPS1 (CTP synthase 1)
- PRLR (prolactin receptor)
- RHO (rhodopsin)
- BMAL1 (basic helix-loop-helix ARNT like 1)
- FSHR (follicle stimulating hormone receptor)
- JUN (Jun proto-oncogene, AP-1 transcription factor subunit)
- FOS (Fos proto-oncogene, AP-1 transcription factor subunit)
- MIP (major intrinsic protein of lens fiber)
- WEE2 (WEE2 oocyte meiosis inhibiting kinase)
- STAT3 (signal transducer and activator of transcription 3)
- WAS (WASP actin nucleation promoting factor)
- RAG2 (recombination activating 2)
- SRC (SRC proto-oncogene, non-receptor tyrosine kinase)
- PLCB1 (phospholipase C beta 1)
- HRH1 (histamine receptor H1)
- DYRK2 (dual specificity tyrosine phosphorylation regulated kinase 2)
- POLR2A (RNA polymerase II subunit A)

Gene set: constructed
